Organism: Homo sapiens
Source: Harmonizome dataset NURSA Protein-Protein Interactions
Set type: interacting protein
Association: protein-protein associations by co-occurrence of proteins in complexes recovered using IP-MS
Measurement: protein complex by immuno-precipitation followed by mass spectrometry

Genes (7):
- DPF2 (double PHD fingers 2)
- SMARCD1 (SWI/SNF related BAF chromatin remodeling complex subunit D1)
- BCL7C (BAF chromatin remodeling complex subunit BCL7C)
- SMARCD2 (SWI/SNF related BAF chromatin remodeling complex subunit D2)
- SMARCC1 (SWI/SNF related BAF chromatin remodeling complex subunit C1)
- SMARCA2 (SWI/SNF related BAF chromatin remodeling complex subunit ATPase 2)
- ARID1B (AT-rich interaction domain 1B)

Gene set: ARID1A
AT rich interactive domain 1A (SWI-like). This gene encodes a member of the SWI/SNF family, whose members have helicase and ATPase activities and are thought to regulate transcription of certain genes by altering the chromatin structure around those genes. The encoded protein is part of the large ATP-dependent chromatin remodeling complex SNF/SWI, which is required for transcriptional activation of genes normally repressed by chromatin. It possesses at least two conserved domains that could be important for its function. First, it has a DNA-binding domain that can specifically bind an AT-rich DNA sequence known to be recognized by a SNF/SWI complex at the beta-globin locus. Second, the C-terminus of the protein can stimulate glucocorticoid receptor-dependent transcriptional activation. It is thought that the protein encoded by this gene confers specificity to the SNF/SWI complex and may recruit the complex to its targets through either protein-DNA or protein-protein interactions. Two transcript variants encoding different isoforms have been found for this gene. [provided by RefSeq, Jul 2008] (NCBI Entrez Gene Database, 8289)
Link: http://www.ncbi.nlm.nih.gov/gene/8289
